Prenatal Growth Retardation MP:0010865
Mus musculus, Enrichr library MGI Mammalian Phenotype Level 4 2024

Set type: genes associated with a phenotype
Resource: http://www.informatics.jax.org/

Genes (21):
- Cwc27 (CWC27 spliceosome-associated protein)
- Pcnt (pericentrin (kendrin))
- Oga (O-GlcNAcase)
- Atg13 (autophagy related 13)
- Igf2 (insulin-like growth factor 2)
- Mad2l2 (MAD2 mitotic arrest deficient-like 2)
- Fkbp10 (FK506 binding protein 10)
- Tcf20 (transcription factor 20)
- Igf1r (insulin-like growth factor I receptor)
- Emb (embigin)
- Atg101 (autophagy related 101)
- Btbd7 (BTB domain containing 7)
- Tcof1 (treacle ribosome biogenesis factor 1)
- Ift140 (intraflagellar transport 140)
- Fubp1 (far upstream element (FUSE) binding protein 1)
- Cc2d2a (coiled-coil and C2 domain containing 2A)
- Usp22 (ubiquitin specific peptidase 22)
- Pole4 (polymerase (DNA-directed), epsilon 4 (p12 subunit))
- Cpap (centrosome assembly and centriole elongation protein)
- Tmem216 (transmembrane protein 216)
- Ehmt1 (euchromatic histone methyltransferase 1)
